# nuclear chromosome

Organism: Mus musculus
Source: Gene Ontology annotations
Aspect: cellular component
Evidence codes: IBA biological aspect of ancestor; IDA direct assay; IEA electronic annotation; ISO sequence orthology; ISS sequence or structural similarity

A chromosome that encodes the nuclear genome and is found in the nucleus of a eukaryotic cell during the cell cycle phases when the nucleus is intact.

Genes annotated directly (20):
- Atrx (ATRX, chromatin remodeler): located in, IDA PMID:11555636
- Baz1a (bromodomain adjacent to zinc finger domain 1A): is active in, IBA | located in, IDA PMID:11555636; IDA PMID:9701556
- Birc5 (baculoviral IAP repeat-containing 5): located in, ISO
- Blm (Bloom syndrome, RecQ like helicase): located in, ISS; ISO
- Chd1 (chromodomain helicase DNA binding protein 1): is active in, IEA
- E2f1 (E2F transcription factor 1): located in, ISO; IEA
- Eme1 (essential meiotic structure-specific endonuclease 1): is active in, IEA; ISO
- Hcfc1 (host cell factor C1): located in, ISO
- Hmga2 (high mobility group AT-hook 2): located in, IDA PMID:11555636
- Ik (IK cytokine): colocalizes with, ISS; ISO
- Mcm2 (minichromosome maintenance complex component 2): located in, IEA
- Ncapd2 (non-SMC condensin I complex, subunit D2): colocalizes with, ISO
- Rpa1 (replication protein A1): located in, IEA
- Slx1b (structure-specific endonuclease subunit SLX1B): located in, ISO
- Smarcb1 (SWI/SNF related BAF chromatin remodeling complex subunit B1): located in, IEA
- Spidr (scaffolding protein involved in DNA repair): is active in, IBA | located in, ISS; IEA; ISO
- Spo11 (SPO11 initiator of meiotic double stranded breaks): is active in, IBA
- Top1 (topoisomerase (DNA) I): colocalizes with, IEA; ISO
- Top2a (topoisomerase (DNA) II alpha): colocalizes with, IEA; ISO
- Zbtb32 (zinc finger and BTB domain containing 32): located in, IDA PMID:11555636

Genes annotated directly: located in, IEA; ISO (4):
- Pinx1 (PIN2/TERF1 interacting, telomerase inhibitor 1)
- Smc2 (structural maintenance of chromosomes 2)
- Macroh2a1 (macroH2A.1 histone)
- Slx4 (SLX4 structure-specific endonuclease subunit)

Genes annotated directly: located in, ISS; IEA; ISO (5):
Exosc9, Fignl1, Hnrnpu, Rad51, Setx

Further genes annotated to more specific terms (246):
4930447C04Rik, Actl6a, Actr5, Actr6, Actr8, Add3, Ago3, Anp32e, Arid4a, Arid4b, Atf6b, Baz1b, Bcas2, Brca1, Brca2, Brd4, Brd8, Brms1, Brms1l, Carm1, Ccnb1ip1, Cdc45, Cdc5l, Cdc5lrt8, Cdc5lrt9,
Cdx2, Cfdp1, Chek1, Chmp1a, Clock, Cpsf6, Csnk2a1, Dhx9, Dmap1, Dmc1, Dnmt3l, E2f6, Eme2, Ep400, Ercc5, Etaa1, Fkbp6, Gins1, Gins2, Gins3, Gins4, Gm14525, Gm1993, Gm2012, Gm2030,
Gm20820, Gm20824, Gm20890, Gm20911, Gm21095, Gm21117, Gm21294, Gm21858, Gm21996, Gm28102, Gm28510, Gm28919, Gm28961, Gm29276, Gm29554, Gm29866, Gm4297, Gm5934, Gm6121, Gon4l, H1f6, H2ax, H3f3c, H3f4, Hdac1,
Hdac2, Helb, Hltf, Hmg20b, Hormad1, Hormad2, Hspa2, Hus1, Hus1b, Iho1, Incenp, Ing1, Ing2, Ing3, Ino80, Ino80b, Ino80c, Ino80d, Ino80e, Kash5, Kat5, Kifap3, Kmt2e, Lig3, Lrif1,
Lrpprc, Lrwd1, Macroh2a2, Mcm10, Mcm3, Mcm4, Mcm5, Mcm6, Mcm7, Mcrs1, Mei4, Mlh1, Mlh3, Mms22l, Morf4l1, Mre11a, Msh4, Msh5, Mus81, Ncapd3, Ncapg, Ncapg2, Ncaph, Ncaph2, Nek2,
Nfrkb, Nifk, Nol6, Nufip1, Ogt, Orc1, Orc2, Orc3, Orc4, Orc5, Orc6, P3h4, Parp1, Pcna, Phf12, Plk1, Plrg1, Pola1, Pola2, Polb, Pold1, Pold2, Pold3, Pold4, Pole,
Pole2, Pole3, Pole4, Prim1, Prim2, Prpf19, Psmc3ip, Rad1, Rad21, Rad21l, Rad50, Rad51c, Rad9a, Rad9b, Rbbp4, Rbbp7, Rcc1, Rec8, Rev1, Rnf212, Rnf212b, Rpa2, Rpa3, Rrs1, Rsph1,
Ruvbl1, Ruvbl2, Sap130, Sap30, Sap30l, Setd5, Sfr1, Shoc1, Sin3a, Sin3b, Sinhcaf, Sirt7, Slc5a8, Slx, Smarca4, Smarca5, Smarcad1, Smarcal1, Smc1a, Smc1b, Smc3, Smc4, Smchd1, Srcap, Srsf2,
Stag3, Suds3, Sun2, Swi5, Syce1, Syce1l, Syce2, Syce3, Sycp1, Sycp2, Sycp2l, Sycp3, Syn1, Tardbp, Tet1, Tex11, Tex12, Tfpt, Timeless, Tipin, Tonsl, Topbp1, Trex1, Trim24, Trrap,
Ttn, Tubg1, Uchl5, Vps72, Wapl, Wdhd1, Xlr, Xlr3a, Xlr3b, Xlr3c, Xlr4a, Xlr4b, Xlr5a, Xlr5b, Xlr5c, Xpa, Xrcc3, Yy1, Zmiz2, Znhit1, Zranb3

Identifier: GO:0000228
Parent terms: is a chromosome; part of nuclear lumen
Child terms with annotated genes: condensed nuclear chromosome (120); GINS complex (5); Swr1 complex (14); Barr body (4); nuclear origin of replication recognition complex (8); perichromatin fibrils (8); epsilon DNA polymerase complex (4); nucleolar chromatin (1); Ino80 complex (16); Swi5-Sfr1 complex (2); Slx1-Slx4 complex (2); Set3 complex (2); nuclear replication fork (45); Rpd3L-Expanded complex (2); Sin3-type complex (22); CMG complex (11)
